Set: dact1
Species: Homo sapiens
Database: Harmonizome dataset GeneRIF Biological Term Annotations
Description: dishevelled-binding antagonist of beta-catenin 1. The protein encoded by this gene belongs to the dapper family, characterized by the presence of PDZ-binding motif at the C-terminus. It interacts with, and positively regulates dishevelled-mediated signaling pathways during development. Depletion of this mRNA from xenopus embryos resulted in loss of notochord and head structures, and mice lacking this gene died shortly after birth from severe posterior malformations. Alternatively spliced transcript variants have been found for this gene. [provided by RefSeq, Jan 2012] (NCBI Entrez Gene Database, 51339)
Set type: biological term
Association: gene-biological term associations from literature-supported statements describing functions of genes
Measurement: association by literature curation

Genes (3):
DACT1, DACT2, DVL2
